# negative regulation of macrophage cytokine production

Organism: Mus musculus
Source: Gene Ontology annotations
Aspect: biological process
Evidence codes: IEA electronic annotation; IMP mutant phenotype; ISO sequence orthology; ISS sequence or structural similarity

Any process that decreases the rate, frequency or extent of macrophage cytokine production. Macrophage cytokine production is the appearance of a chemokine due to biosynthesis or secretion following a cellular stimulus, resulting in an increase in its intracellular or extracellular levels.

Genes annotated directly (5):
- Cuedc2 (CUE domain containing 2): acts upstream of or within, IMP PMID:24882011; ISO
- Irak3 (interleukin-1 receptor-associated kinase 3): involved in, IMP PMID:12150927
- Tgfb3 (transforming growth factor, beta 3): involved in, ISS; ISO
- Tgfb1 (transforming growth factor, beta 1): involved in, ISS; IEA; ISO
- Tgfb2 (transforming growth factor, beta 2): involved in, ISS; IEA; ISO

Identifier: GO:0010936
Parent terms: is a negative regulation of cytokine production involved in immune response; is a regulation of macrophage cytokine production
Regulates: negatively regulates macrophage cytokine production
